Structure: CEPsoVR
Species: Caenorhabditis elegans
Database: Alliance of Genome Resources curated wild-type expression
Description: Cephalic socket
Identifier: WBbt:0004917
Parent terms: is a CEP socket cell; part of anterior ganglion (post); part of cephalic sensillum ventral right

Genes expressed here (5):
- nhr-67 (Nuclear hormone receptor family member nhr-67): (Nematoda Life Stage, in situ reporter) PMID:19641012
- inx-13 (Innexin): (Nematoda Life Stage, in situ reporter) PMID:19621339
- inx-12 (Innexin-12): (Nematoda Life Stage, in situ reporter) PMID:19621339
- mls-2 (Homeobox protein mls-2): (embryo Ce, in situ reporter) PMID:22537498
- inx-5 (Innexin-5): (Nematoda Life Stage, in situ reporter) PMID:19621339
